# thin placenta labyrinth

Organism: Mus musculus
Source: Mouse Genome Informatics, Mammalian Phenotype annotations of single-gene genotypes

decrease in the width of the structure where embryonic blood vessels are surrounded by trophoblast cells and maternal blood

Genes whose perturbation gives this phenotype (14):
- Slc38a4 (solute carrier family 38, member 4): Slc38a4<em#Smtb>/Slc38a4<+> PMID:31570606; Slc38a4<em#Smtb>/Slc38a4<em#Smtb> PMID:31570606
- Ubr4 (ubiquitin protein ligase E3 component n-recognin 4): Ubr4<tm1.1Nkt>/Ubr4<tm1.1Nkt> PMID:23824717
- Chm (CHM Rab escort protein): Chm<tm1Jvdh>/Y PMID:15242790
- Numb (NUMB endocytic adaptor protein): Numb<tm1.1Zili>/Numb<tm1.1Zili> PMID:11412999
- Colgalt1 (collagen beta(1-O)galactosyltransferase 1): Colgalt1<tm1.1Gpt>/Colgalt1<tm1.1Gpt> PMID:31759980
- Itgb8 (integrin beta 8): Itgb8<tm1Lfr>/Itgb8<tm1Lfr> PMID:12050137
- Apela (apelin receptor early endogenous ligand): Apela<tm1.2Brre>/Apela<tm1.2Brre> PMID:28663440
- Nodal (nodal growth differentiation factor): Nodal<TgR(MPSVNeo)413.dRob>/Nodal<tm1Mku> PMID:11456449
- Myh9 (myosin, heavy polypeptide 9, non-muscle): Myh9<tm3(GFP/MYH9/MYH10)Rsad>/Myh9<tm3(GFP/MYH9/MYH10)Rsad> PMID:20679233
- Gab1 (growth factor receptor bound protein 2-associated protein 1): Gab1<tm1Wbm>/Gab1<tm1Wbm> PMID:10995442; Gab1<tm5Wbm>/Gab1<tm5Wbm> PMID:17881575; Gab1<tm3Wbm>/Gab1<tm3Wbm> PMID:17881575; 1 more
- Nsdhl (NAD(P) dependent steroid dehydrogenase-like): Nsdhl<Bpa-1H>/Y PMID:15639195; Nsdhl<Bpa-8H>/Y PMID:15639195; Nsdhl<Str-1H>/Y PMID:15639195
- Ccdc8 (coiled-coil domain containing 8): Ccdc8<tm1.2Yxi>/Ccdc8<tm1.2Yxi> PMID:31343991
- Fubp1 (far upstream element (FUSE) binding protein 1): Fubp1<tm1.1Dlev>/Fubp1<tm1.1Dlev> PMID:26774856
- Mapk1 (mitogen-activated protein kinase 1): Mapk1<tm1Moga>/Mapk1<tm1Moga> PMID:14622137

Identifier: MP:0011523
Parent terms: is a decreased placental labyrinth size
